GO term: regulation of phosphatase activity
Species: Rattus norvegicus
Database: Gene Ontology annotations
Description: Any process that modulates the rate or frequency of phosphatase activity. Phosphatases catalyze the hydrolysis of phosphoric monoesters, releasing phosphate.
Identifier: GO:0010921
Parent terms: is a regulation of dephosphorylation; is a regulation of hydrolase activity
Child terms with annotated genes: positive regulation of phosphatase activity (1); negative regulation of phosphatase activity (1)
Aspect: biological process
Evidence codes: ISS sequence or structural similarity

Genes annotated directly (1):
- Cdk5rap3 (CDK5 regulatory subunit associated protein 3): involved in, ISS

Further genes annotated to more specific terms (2):
- Chp1 (calcineurin-like EF-hand protein 1)
- Chp2 (calcineurin-like EF hand protein 2)
